# Cell adhesion molecules

Organism: Mus musculus
Source: miEAA, KEGG mature

microRNAs (245):
mmu-miR-3108-5p, mmu-miR-96-5p, mmu-miR-139-5p, mmu-miR-1896, mmu-miR-331-3p, mmu-miR-155-5p, mmu-miR-669f-5p, mmu-miR-129-1-3p, mmu-miR-344d-3p, mmu-miR-680, mmu-miR-129-5p, mmu-miR-210-3p, mmu-miR-466d-5p, mmu-miR-1969, mmu-miR-342-3p, mmu-miR-3064-5p, mmu-miR-1b-5p, mmu-miR-322-5p, mmu-miR-696, mmu-miR-132-3p, mmu-miR-152-3p, mmu-miR-450b-5p, mmu-miR-546, mmu-miR-7b-5p, mmu-miR-539-3p,
mmu-miR-297b-5p, mmu-miR-340-5p, mmu-miR-466f-3p, mmu-miR-19b-3p, mmu-miR-3106-5p, mmu-miR-509-5p, mmu-miR-149-5p, mmu-miR-3473d, mmu-miR-10a-5p, mmu-miR-362-3p, mmu-miR-125b-5p, mmu-miR-669c-3p, mmu-miR-143-3p, mmu-miR-1198-5p, mmu-miR-466h-5p, mmu-miR-223-3p, mmu-miR-325-3p, mmu-miR-5127, mmu-miR-3572-3p, mmu-miR-92b-3p, mmu-miR-294-3p, mmu-miR-665-3p, mmu-miR-466b-3p, mmu-miR-712-5p, mmu-miR-124-3p,
mmu-miR-488-3p, mmu-miR-5106, mmu-miR-669n, mmu-miR-324-3p, mmu-miR-150-5p, mmu-miR-5108, mmu-miR-1954, mmu-miR-486b-5p, mmu-miR-10b-5p, mmu-miR-101a-3p, mmu-miR-297a-5p, mmu-miR-291b-5p, mmu-miR-1187, mmu-miR-758-3p, mmu-miR-495-3p, mmu-miR-374c-5p, mmu-miR-5120, mmu-miR-493-3p, mmu-miR-1195, mmu-miR-669m-5p, mmu-miR-544-5p, mmu-miR-16-5p, mmu-miR-410-3p, mmu-miR-706, mmu-miR-466n-5p,
mmu-miR-3110-5p, mmu-miR-425-5p, mmu-miR-339-5p, mmu-miR-5125, mmu-miR-466p-3p, mmu-miR-592-5p, mmu-miR-1960, mmu-miR-125a-5p, mmu-miR-208a-5p, mmu-miR-1192, mmu-miR-328-3p, mmu-miR-673-3p, mmu-miR-30e-5p, mmu-miR-467g, mmu-miR-295-3p, mmu-miR-466m-5p, mmu-miR-1194, mmu-miR-9-5p, mmu-miR-2139, mmu-miR-363-3p, mmu-miR-5133, mmu-let-7e-5p, mmu-miR-203-5p, mmu-miR-466n-3p, mmu-miR-3095-3p,
mmu-miR-218-5p, mmu-miR-105, mmu-miR-15a-5p, mmu-miR-207, mmu-miR-3079-5p, mmu-miR-674-5p, mmu-miR-3093-3p, mmu-miR-148a-3p, mmu-miR-409-3p, mmu-miR-486a-5p, mmu-miR-126a-5p, mmu-miR-32-5p, mmu-miR-1224-5p, mmu-miR-92a-3p, mmu-miR-466q, mmu-miR-541-5p, mmu-miR-466i-3p, mmu-miR-344e-3p, mmu-miR-3969, mmu-miR-1968-5p, mmu-miR-802-5p, mmu-miR-337-3p, mmu-miR-335-5p, mmu-miR-3077-3p, mmu-miR-291a-3p,
mmu-miR-761, mmu-miR-467f, mmu-miR-302a-3p, mmu-miR-434-3p, mmu-miR-343, mmu-miR-466m-3p, mmu-miR-466i-5p, mmu-miR-5135, mmu-miR-214-3p, mmu-let-7b-5p, mmu-miR-20b-5p, mmu-miR-338-5p, mmu-miR-3069-3p, mmu-miR-212-3p, mmu-miR-3087-3p, mmu-miR-466a-3p, mmu-miR-301b-3p, mmu-miR-3065-5p, mmu-miR-302c-3p, mmu-miR-743a-3p, mmu-miR-1941-3p, mmu-miR-466l-5p, mmu-miR-494-3p, mmu-miR-181b-5p, mmu-miR-181d-5p,
mmu-miR-669l-5p, mmu-miR-5098, mmu-miR-770-3p, mmu-miR-195a-5p, mmu-miR-466l-3p, mmu-miR-1199-5p, mmu-miR-200c-5p, mmu-miR-25-3p, mmu-miR-185-5p, mmu-miR-291a-5p, mmu-miR-122-5p, mmu-miR-3470b, mmu-miR-151-3p, mmu-miR-466j, mmu-miR-362-5p, mmu-miR-669b-5p, mmu-miR-327, mmu-miR-148b-3p, mmu-miR-181c-5p, mmu-miR-297c-5p, mmu-miR-669m-3p, mmu-miR-497a-5p, mmu-miR-539-5p, mmu-miR-15b-5p, mmu-miR-106b-5p,
mmu-miR-378a-3p, mmu-miR-3085-3p, mmu-miR-466k, mmu-miR-532-3p, mmu-miR-3058-5p, mmu-miR-3081-3p, mmu-miR-1906, mmu-miR-466a-5p, mmu-miR-377-3p, mmu-miR-5114, mmu-miR-329-3p, mmu-miR-5129-5p, mmu-miR-883a-5p, mmu-miR-1892, mmu-miR-381-3p, mmu-miR-190a-5p, mmu-miR-212-5p, mmu-miR-203-3p, mmu-miR-302d-3p, mmu-miR-669p-5p, mmu-miR-181a-5p, mmu-miR-141-5p, mmu-miR-466d-3p, mmu-miR-466e-5p, mmu-miR-134-5p,
mmu-miR-666-3p, mmu-miR-136-5p, mmu-miR-320-3p, mmu-miR-694, mmu-miR-137-3p, mmu-miR-3471, mmu-miR-34b-5p, mmu-miR-93-5p, mmu-miR-3074-1-3p, mmu-miR-298-5p, mmu-miR-466g, mmu-miR-669a-5p, mmu-miR-199a-5p, mmu-miR-17-5p, mmu-miR-3475-3p, mmu-miR-129-2-3p, mmu-miR-743b-3p, mmu-miR-3473c, mmu-miR-466o-3p, mmu-miR-183-5p, mmu-miR-367-3p, mmu-miR-466e-3p, mmu-miR-1190, mmu-miR-741-3p, mmu-miR-24-3p,
mmu-miR-106a-5p, mmu-miR-124-5p, mmu-miR-471-3p, mmu-miR-1907, mmu-miR-5101, mmu-miR-7013-3p, mmu-miR-297b-3p, mmu-miR-142a-5p, mmu-miR-491-5p, mmu-miR-3089-5p, mmu-miR-466c-3p, mmu-miR-331-5p, mmu-miR-302b-3p, mmu-miR-709, mmu-miR-466p-5p, mmu-miR-690, mmu-miR-26a-5p, mmu-miR-511-3p, mmu-miR-20a-5p, mmu-miR-3082-5p
